KPNB1
Homo sapiens, miEAA, NPInter precursor

microRNAs (3):
- hsa-mir-222
- hsa-mir-1296
- hsa-mir-320a
